Organism: Homo sapiens
Source: Enrichr library Jensen DISEASES
Set type: genes associated with a disease
Resource: http://diseases.jensenlab.org/

Genes (11):
- ACP7 (acid phosphatase 7, tartrate resistant (putative))
- GP6 (glycoprotein VI platelet)
- INSM1 (INSM transcriptional repressor 1)
- GP5 (glycoprotein V platelet)
- SERPIND1 (serpin family D member 1)
- CDKN2A (cyclin dependent kinase inhibitor 2A)
- COL27A1 (collagen type XXVII alpha 1 chain)
- MRFAP1 (Morf4 family associated protein 1)
- MORF4L2 (mortality factor 4 like 2)
- KRT80 (keratin 80)
- TP53 (tumor protein p53)

Gene list: Cervix uteri carcinoma in situ
